3'-phosphoadenosine 5'-phosphosulfate biosynthetic process
Xenopus tropicalis, Gene Ontology annotations

The chemical reactions and pathways resulting in the formation of 3'-phosphoadenosine 5'-phosphosulfate, a naturally occurring mixed anhydride. It is an intermediate in the formation of a variety of sulfo compounds in biological systems.

Identifier: GO:0050428
Synonyms: 3'-phosphoadenosine 5'-phosphosulfate anabolism; 3'-phosphoadenosine 5'-phosphosulfate biosynthesis; 3'-phosphoadenosine 5'-phosphosulfate formation; 3'-phosphoadenosine 5'-phosphosulfate synthesis; 3'-phosphoadenosine 5'-phosphosulphate biosynthesis; 3'-phosphoadenosine 5'-phosphosulphate biosynthetic process
Parent terms: is a purine ribonucleotide biosynthetic process; is a purine ribonucleoside bisphosphate biosynthetic process; is a sulfur compound biosynthetic process; is a 3'-phosphoadenosine 5'-phosphosulfate metabolic process
Aspect: biological process
Evidence codes: IBA biological aspect of ancestor; IEA electronic annotation

Genes annotated directly (2):
- papss1 (3'-phosphoadenosine 5'-phosphosulfate synthase 1): acts upstream of or within, IEA | involved in, IBA
- papss2 (3'-phosphoadenosine 5'-phosphosulfate synthase 2): acts upstream of or within, IEA | involved in, IBA
